C-C chemokine receptor type 6 (CCR6)
Therapeutic Target Database, clinical trial target

Gene: CCR6
Synonyms: C-C CKR-6; CC-CKR-6; CCR-6; Chemokine receptor-like 3; CKR-L3; DRY6; G-protein coupled receptor 29; GPR-CY4; GPRCY4; LARC receptor; CD196
Class: G-protein coupled receptor 1 family
Function: Receptor for the C-C type chemokine CCL20 (PubMed:9169459). Binds to CCL20 and subsequently transduces a signal by increasing the intracellular calcium ion levels (PubMed:20068036). Although CCL20 is its major ligand it can also act as a receptor for non-chemokine ligands such as beta-defensins (PubMed:25585877). Binds to defensin DEFB1 leading to increase in intracellular calcium ions and cAMP levels. Its binding to DEFB1 is essential for the function of DEFB1 in regulating sperm motility and bactericidal activity (PubMed:25122636). Binds to defensins DEFB4 and DEFB4A/B and mediates their chemotactic effects (PubMed:20068036). The ligand-receptor pair CCL20-CCR6 is responsible for the chemotaxis of dendritic cells (DC), effector/ memory T-cells and B-cells and plays an important role at skin and mucosal surfaces under homeostatic and inflammatory conditions, as well as in pathology, including cancer and various autoimmune diseases. CCR6-mediated signals are essential for immune responses to microbes in the intestinal mucosa and in the modulation of inflammatory responses initiated by tissue insult and trauma (PubMed:21376174). CCR6 is essential for the recruitment of both the pro-inflammatory IL17 producing helper T-cells (Th17) and the regulatory T-cells (Treg) to sites of inflammation. Required for the normal migration of Th17 cells in Peyers-patches and other related tissue sites of the intestine and plays a role in regulating effector T-cell balance and distribution in inflamed intestine. Plays an important role in the coordination of early thymocyte precursor migration events important for normal subsequent thymocyte precursor development, but is not required for the formation of normal thymic natural regulatory T-cells (nTregs). Required for optimal differentiation of DN2 and DN3 thymocyte precursors. Essential for B-cell localization in the subepithelial dome of Peyers-patches and for efficient B-cell isotype switching to IgA in the Peyers-patches. Essential for appropriate anatomical distribution of memory B-cells in the spleen and for the secondary recall response of memory B-cells (By similarity). Positively regulates sperm motility and chemotaxis via its binding to CCL20 (PubMed:23765988). {ECO:0000250|UniProtKB:O54689, ECO:0000269|PubMed:20068036, ECO:0000269|PubMed:23765988, ECO:0000269|PubMed:25122636, ECO:0000269|PubMed:9169459, ECO:0000303|PubMed:21376174, ECO:0000303|PubMed:25585877}.

Drugs by highest clinical status
Phase 1: PF-07054894
